# positive regulation of membrane tubulation

Organism: Sus scrofa
Source: Gene Ontology annotations
Aspect: biological process
Evidence codes: IBA biological aspect of ancestor; IEA electronic annotation

Any process that activates or increases the frequency, rate or extent of membrane tubulation.

Genes annotated directly (3):
- ATP10A (ATPase phospholipid transporting 10A (putative)): involved in, IEA
- SH3GLB1 (SH3 domain containing GRB2 like, endophilin B1): involved in, IEA
- ASAP1 (ArfGAP with SH3 domain, ankyrin repeat and PH domain 1): involved in, IBA

Identifier: GO:1903527
Synonyms: positive regulation of plasma membrane tubulation; up regulation of membrane tubulation; up regulation of plasma membrane tubulation; up-regulation of membrane tubulation; up-regulation of plasma membrane tubulation; upregulation of membrane tubulation
Parent terms: is a positive regulation of cellular component organization; is a regulation of membrane tubulation
Regulates: positively regulates plasma membrane tubulation
